TUFT1 (Homo sapiens): relations recorded in MSigDB transcription factor motif sets

TUFT1 has its expression controlled by MYOD1; MYOG; NF1; PAX4; POU3F2; SRF; TCF3; TFCP2.